GO term: 2-oxoglutarate-dependent tRNA 5-methylcytidine formyltransferase activity
Species: Drosophila melanogaster
Database: Gene Ontology annotations
Description: Catalysis of the reaction: 5-methylcytidine(34) in mitochondrial tRNA(Met) + 2 2-oxoglutarate + 2 O2 = 5-formylcytidine(34) in mitochondrial tRNA(Met) + 2 succinate + 2 CO2 + H2O.
Identifier: GO:0160290
Parent terms: is a 2-oxoglutarate-dependent dioxygenase activity; is a catalytic activity, acting on a tRNA
Aspect: molecular function
Evidence codes: ISS sequence or structural similarity

Genes annotated directly (1):
- AlkB (AlkB): enables, ISS
